Transcription factor: Pbx1 (pre B cell leukemia homeobox 1)
Organism: Mus musculus
Source: TFLink, small- and large-scale evidence (part 2 of 3)

Targets, continued:
Gm20403, Gm20422, Gm20441, Gm20449, Gm20458, Gm20479, Gm20503, Gm20517, Gm20518, Gm20715, Gm21738, Gm21969, Gm21972, Gm21974, Gm21981, Gm21992, Gm26938, Gm26965, Gm27029, Gm28043, Gm28047, Gm28308, Gm28539, Gm28778, Gm29394,
Gm29427, Gm3604, Gm3625, Gm3646, Gm37240, Gm37988, Gm42688, Gm42791, Gm42878, Gm42957, Gm43552, Gm43720, Gm43738, Gm4861, Gm49486, Gm49948, Gm5113, Gm5141, Gm5148, Gm527, Gm5444, Gm5464, Gm5475, Gm614, Gm6871,
Gm9776, Gm9881, Gm9936, Gm9958, Gm9978, Gmds, Gmeb2, Gmfg, Gmppa, Gmpr2, Gna11, Gna12, Gnai3, Gnal, Gnao1, Gnaq, Gnas, Gnat2, Gnaz, Gnb1, Gnb1l, Gnb2, Gnb3, Gne, Gng2,
Gng7, Gng8, Gngt2, Gnl1, Gnl2, Gnl3, Gnpda2, Gnptab, Gnptg, Golga1, Golga2, Golga7, Golgb1, Golim4, Golm2, Golph3, Golph3l, Golt1b, Gopc, Gorab, Gosr1, Got1, Got2, Gpalpp1, Gpat4,
Gpatch1, Gpatch3, Gpatch4, Gpatch8, Gpbp1l1, Gpc2, Gpc3, Gpc4, Gpc6, Gpcpd1, Gpd1l, Gpd2, Gphn, Gphr, Gpkow, Gpm6a, Gpn1, Gpn3, Gpnmb, Gpr107, Gpr108, Gpr12, Gpr137, Gpr137c, Gpr141,
Gpr146, Gpr149, Gpr151, Gpr155, Gpr157, Gpr158, Gpr15lg, Gpr160, Gpr161, Gpr176, Gpr180, Gpr19, Gpr35, Gpr39, Gpr45, Gpr55, Gpr63, Gpr85, Gpr88, Gprasp1, Gprasp3, Gprc5c, Gprin3, Gps1, Gps2,
Gpsm2, Gpt2, Gpx3, Gramd1a, Gramd1b, Gramd2a, Gramd2b, Grap, Grb14, Grb2, Grcc10, Greb1l, Grep1, Grhl3, Grifin, Grik5, Grin1, Grin3a, Grin3b, Grina, Grip1, Grip2, Gripap1, Grk2, Grk4,
Grk6, Grm1, Grm2, Grm3, Grpel1, Grpel2, Gsdme, Gse1, Gsk3a, Gsn, Gsr, Gsta4, Gstcd, Gstm1, Gstm4, Gstm5, Gstm6, Gstm7, Gsto1, Gstp1, Gstt1, Gstt3, Gtf2a1, Gtf2b, Gtf2e1,
Gtf2e2, Gtf2f2, Gtf2h1, Gtf2h2, Gtf2h3, Gtf2h4, Gtf2i, Gtf2ird1, Gtf3a, Gtf3c4, Gtf3c6, Gtpbp1, Gtpbp10, Gtpbp2, Gtpbp3, Gtpbp6, Gtsf1, Gucd1, Gucy1b1, Gucy1b2, Guk1, Gusb, Gxylt1, Gyg1, Gys1,
Gzme, Gzmk, H13, H1f0, H1f1, H1f10, H1f3, H1f8, H2-Ab1, H2-DMb2, H2-Eb2, H2-Ob, H2-Q10, H2-Q4, H2-T24, H2ac11, H2ac13, H2ac15, H2ac21, H2ac22, H2ac23, H2ac25, H2ac4, H2ac6, H2ac7,
H2ac8, H2aj, H2ax, H2az1, H2az2, H2bc18, H2bc21, H2bc3, H2bc4, H2bc7, H2bc9, H3-3a, H3c1, H3c2, H4c1, H6pd, Hacd1, Hacd2, Hacd3, Hacd4, Hace1, Hacl1, Hacl2, Hadh, Hadha,
Hadhb, Hagh, Hal, Hand2, Hap1, Hapln4, Harbi1, Hars1, Hars2, Has2, Hat1, Haus1, Haus2, Haus3, Haus4, Haus5, Haus7, Haus8, Havcr2, Hbegf, Hbp1, Hbs1l, Hc, Hcar2, Hccs,
Hcfc2, Hcls1, Hcrtr1, Hdac1, Hdac10, Hdac11, Hdac4, Hdac5, Hdac6, Hddc3, Hdgf, Hdgfl2, Hdhd3, Heatr3, Heatr5a, Heatr5b, Heatr6, Heca, Hectd1, Hectd3, Hectd4, Heg1, Helb, Helq, Helz,
Hemk1, Hepacam2, Herc1, Herc2, Herc3, Herc4, Herpud1, Herpud2, Hes1, Hes3, Hes6, Hexa, Hexb, Hexd, Hexim1, Hexim2, Hey2, Heyl, Hfm1, Hgsnat, Hibadh, Hibch, Hic1, Hif1an, Hif3a,
Higd1a, Hikeshi, Hilpda, Hinfp, Hint1, Hint2, Hint3, Hip1, Hip1r, Hipk1, Hipk3, Hira, Hirip3, Hist1h2ap, Hivep1, Hivep3, Hjurp, Hjv, Hk2, Hlf, Hltf, Hmbox1, Hmces, Hmcn2, Hmg20a,
Hmg20b, Hmga1, Hmgb1, Hmgb2, Hmgb3, Hmgcl, Hmgcr, Hmgcs1, Hmgn1, Hmgn2, Hmgn5, Hmox1, Hmox2, Hnrnpa0, Hnrnpa1, Hnrnpab, Hnrnpc, Hnrnpd, Hnrnpdl, Hnrnpf, Hnrnph1, Hnrnph2, Hnrnph3, Hnrnpk, Hnrnpl,
Hnrnpll, Hnrnpr, Hnrnpu, Hnrnpul2, Homer1, Hook1, Hook2, Hopx, Hormad2, Hoxa1, Hoxa10, Hoxa11, Hoxa2, Hoxa3, Hoxa5, Hoxa7, Hoxa9, Hoxb1, Hoxb2, Hoxb3, Hoxb5, Hoxb9, Hoxc4, Hoxc6, Hoxc8,
Hoxd3, Hoxd4, Hp, Hp1bp3, Hpcal4, Hpf1, Hpgd, Hpgds, Hpn, Hprt1, Hps1, Hps4, Hps5, Hras, Hrct1, Hrh1, Hrh3, Hs1bp3, Hs2st1, Hs3st3b1, Hs6st1, Hscb, Hsd11b1, Hsd17b11, Hsd17b12,
Hsd17b13, Hsd17b14, Hsd17b7, Hsd17b8, Hsd3b2, Hsdl2, Hsf1, Hsf2, Hsf2bp, Hsf4, Hsp90aa1, Hsp90ab1, Hsp90b1, Hspa13, Hspa14, Hspa1a, Hspa1b, Hspa1l, Hspa2, Hspa4, Hspa5, Hspa8, Hspa9, Hspb6, Hspbap1,
Htatsf1, Htr1f, Htr2b, Htr3a, Htr5b, Htra1, Htra2, Hunk, Hus1, Hus1b, Huwe1, Hvcn1, Hyal1, Hyal2, Hyal3, Hycc1, Hyi, Hykk, Hyls1, Iars1, Iba57, Ibsp, Ica1l, Icam1, Ice1,
Icosl, Id1, Id2, Idh1, Idh2, Idh3a, Idh3g, Idi1, Idnk, Ido1, Ido2, Ids, Idua, Ier2, Ier3, Ier5, Ier5l, Iffo2, Ifi204, Ifi205, Ifi211, Ifi47, Ifitm2, Ifnar2, Ifngr1,
Ifrd1, Ifrd2, Ift122, Ift140, Ift172, Ift20, Ift22, Ift27, Ift43, Ift46, Ift52, Ift70a2, Ift80, Ift81, Ift88, Iftap, Igdcc3, Igdcc4, Igf1, Igf2, Igf2bp2, Igf2bp3, Igf2r, Igfbp2, Igfbp4,
Igfbp5, Igfbp6, Ighv1-54, Ighv1-67, Iglj1, Iglon5, Igsf10, Igsf3, Igsf5, Igsf6, Igsf8, Igsf9, Igsf9b, Ik, Ikbke, Ikbkg, Ikzf2, Ikzf3, Ikzf5, Il11ra1, Il13ra2, Il15ra, Il17rd, Il18rap, Il1b,
Il1f9, Il1r1, Il1rapl1, Il1rl1, Il1rl2, Il1rn, Il2, Il23a, Il2rb, Il2rg, Il31ra, Il33, Il34, Il3ra, Il4i1, Il4ra, Il5ra, Il6st, Il7, Ilf2, Ilf3, Ilk, Ilkap, Immp1l, Immp2l,
Immt, Imp4, Impa2, Impact, Impdh1, Inafm1, Incenp, Ing1, Ing3, Ing4, Ing5, Inha, Inhba, Inhca, Inip, Inka1, Inka2, Ino80, Ino80b, Ino80d, Ino80e, Inpp1, Inpp4b, Inpp5a, Inpp5b,
Inpp5f, Inpp5k, Ins2, Insig2, Insm1, Insr, Ints1, Ints10, Ints12, Ints13, Ints14, Ints3, Ints4, Ints5, Ints6, Ints6l, Ints7, Ints9, Ip6k1, Ip6k2, Ipo13, Ipo4, Ipo8, Ipo9, Ipp,
Ippk, Iqank1, Iqcc, Iqcf5, Iqcg, Iqgap1, Iqgap2, Iqsec1, Irag2, Irak1bp1, Irak2, Irak3, Irf2bp1, Irf5, Irf7, Irf8, Irf9, Irgq, Irs1, Irs2, Irx1, Irx2, Irx3, Irx5, Isca1,
Isca2, Iscu, Isl1, Isl2, Islr, Islr2, Ism1, Isoc2a, Isoc2b, Ist1, Isyna1, Itch, Itfg1, Itga1, Itga2b, Itga3, Itga6, Itga8, Itgal, Itgb1, Itgb2, Itgb2l, Itgb3bp, Itgb5, Itgb6,
Itgb7, Itm2b, Itpa, Itpk1, Itpkb, Itpkc, Itprid2, Itprip, Itpripl2, Itsn1, Itsn2, Ivd, Iws1, Izumo1, Izumo4, Jade3, Jag2, Jakmip1, Jarid2, Jdp2, Jmjd1c, Jmjd4, Jmjd6, Jmjd8, Jmy,
Jph1, Jph4, Jpt1, Jpt2, Jsrp1, Jun, Jup, Kalrn, Kank3, Kansl1, Kansl2, Kantr, Kars1, Kat14, Kat2b, Kat5, Kat6a, Kat6b, Kat7, Kat8, Katnal1, Katnal2, Katnbl1, Kazald1, Kazn,
Kbtbd11, Kbtbd12, Kbtbd2, Kbtbd3, Kbtbd4, Kbtbd6, Kbtbd7, Kbtbd8, Kcna1, Kcnab1, Kcnab2, Kcnc3, Kcne3, Kcne4, Kcnh2, Kcnip2, Kcnj11, Kcnj6, Kcnk15, Kcnk2, Kcnk5, Kcnmb2, Kcnmb4, Kcnn3, Kcnn4,
Kcnq3, Kcnrg, Kcnt1, Kcp, Kctd10, Kctd11, Kctd13, Kctd14, Kctd15, Kctd17, Kctd18, Kctd2, Kctd20, Kctd5, Kctd6, Kctd7, Kctd9, Kdelr1, Kdelr2, Kdm1a, Kdm1b, Kdm3a, Kdm4a, Kdm4b, Kdm5a,
Kdm5b, Kdm5c, Kdm6a, Kdm7a, Kdm8, Kdsr, Khdc4, Khdrbs1, Khdrbs2, Khdrbs3, Khk, Khsrp, Kiaa0895, Kidins220, Kif11, Kif13a, Kif13b, Kif14, Kif15, Kif16b, Kif17, Kif18a, Kif18b, Kif1b, Kif20b,
Kif22, Kif24, Kif26a, Kif26b, Kif2a, Kif3b, Kif3c, Kif5c, Kif6, Kif7, Kifap3, Kifbp, Kifc1, Kifc5b, Kin, Kirrel3, Kitl, Klc2, Klc4, Klf10, Klf13, Klf16, Klf2, Klf3, Klf4,
Klf5, Klf8, Klf9, Klhdc10, Klhdc3, Klhdc4, Klhdc8b, Klhl10, Klhl11, Klhl12, Klhl13, Klhl2, Klhl20, Klhl22, Klhl23, Klhl24, Klhl25, Klhl26, Klhl29, Klhl35, Klhl36, Klhl41, Klhl42, Klhl5, Klhl6,
Klhl9, Klk9, Klra2, Kmo, Kmt2b, Kmt2e, Kmt5a, Kmt5c, Knl1, Knstrn, Kpna1, Kpna2, Kpna3, Kpnb1, Kptn, Kremen1, Kremen2, Kri1, Krit1, Krr1, Krt13, Krt14, Krt15, Krt5, Krt80,
Krtap1-5, Krtap14, Krtap2-22, Ksr1, Ksr2, Kti12, Kxd1, Ky, Kyat3, Kynu, L3mbtl2, Lactb, Lactb2, Lama2, Lama4, Lamb2, Lamc2, Lamp1, Lamtor3, Lamtor4, Lamtor5, Lancl1, Lancl2, Laptm4a, Larp1b,
Larp4b, Larp7, Lars1, Lars2, Las1l, Lasp1, Lat2, Lats1, Lats2, Layn, Lbh, Lbhd1, Lbr, Lbx1, Lca5l, Lce1f, Lce6a, Lck, Lclat1, Lcmt1, Lcn2, Lcn6, Lcor, Lcorl, Lcp1,
Ldha, Ldhb, Ldlr, Ldlrad3, Ldlrad4, Ldlrap1, Lef1, Lefty1, Lemd3, Leng8, Leo1, Leprot, Letm2, Letmd1, Lfng, Lgals3, Lgals3bp, Lgals9, Lgalsl, Lgmn, Lgr4, Lgsn, Lhfpl2, Lhfpl7, Lhpp,
Lhx1, Lhx2, Lhx9, Lias, Liat1, Lif, Lifr, Lig3, Lig4, Lilra6, Lima1, Limch1, Limd1, Limd2, Limk1, Limk2, Lims1, Lin28a, Lin28b, Lin37, Lin52, Lin54, Lin7b, Lingo1, Lins1,
Lipa, Lipg, Liph, Lipn, Litaf, Lix1, Lix1l, Llgl2, Llph, Lman1, Lman2, Lmbr1, Lmbr1l, Lmbrd1, Lmbrd2, Lmcd1, Lmf1, Lmln, Lmna, Lmo3, Lmo4, Lmo7, Lmod1, Lmtk2, Lmtk3,
Lnpep, Lnx1, Lnx2, Lonp1, Lonp2, Lonrf3, Lox, Loxl1, Loxl3, Lpar1, Lpcat1, Lpcat2b, Lpcat3, Lpcat4, Lpgat1, Lpin1, Lpin3, Lpo, Lpp, Lratd1, Lratd2, Lrba, Lrch4, Lrfn2, Lrif1,
Lrig1, Lrig2, Lrig3, Lrmda, Lrp1, Lrp10, Lrp12, Lrp2bp, Lrp4, Lrp6, Lrp8, Lrpap1, Lrpprc, Lrr1, Lrrc1, Lrrc14, Lrrc15, Lrrc17, Lrrc2, Lrrc20, Lrrc24, Lrrc27, Lrrc28, Lrrc30, Lrrc39,
Lrrc40, Lrrc41, Lrrc45, Lrrc46, Lrrc49, Lrrc4c, Lrrc52, Lrrc56, Lrrc57, Lrrc59, Lrrc61, Lrrc66, Lrrc71, Lrrc72, Lrrc75a, Lrrc8c, Lrrc8d, Lrrcc1, Lrrfip1, Lrriq3, Lrrn3, Lrrtm1, Lrrtm3, Lrsam1, Lrtm1,
Lrtm2, Lrwd1, Lsg1, Lsm10, Lsm11, Lsm14a, Lsm14b, Lsm4, Lsm6, Lsm7, Lsm8, Lsp1, Lsr, Lss, Lst1, Lta4h, Ltb4r2, Ltbp1, Ltbp4, Ltn1, LTO1, Ltv1, Luc7l, Luzp1, Ly6g,
Ly6g5b, Lypd6, Lypla1, Lyrm2, Lyrm7, Lyrm9, Lyset, Lysmd3, Lyst, Lyve1, Lyzl4, Lztfl1, Lztr1, Lzts1, Lzts3, M6pr, Mab21l3, Macf1, Maco1, Macrod2, Macroh2a1, Mad1l1, Mad2l1, Mad2l2, Madcam1,
Madd, Maf, Maf1, Mafa, Mafb, Mafg, Mageb3, Magee1, Mageh1, Magi1, Magi2, Magi3, Magoh, Magohb, Magt1, Maip1, Mak, Mak16, Malsu1, Malt1, Mamdc4, Maml1, Maml2, Maml3, Mamstr,
Man1a, Man1b1, Man2a1, Man2b2, Manba, Manea, Mansc4, Map1lc3b, Map2, Map2k1, Map2k2, Map2k3, Map2k4, Map2k6, Map2k7, Map3k10, Map3k11, Map3k12, Map3k15, Map3k19, Map3k2, Map3k3, Map3k4, Map3k5, Map3k7cl,
Map3k9, Map4, Map4k1, Map4k2, Map6d1, Map7d1, Map9, Mapk1, Mapk10, Mapk12, Mapk14, Mapk1ip1, Mapk1ip1l, Mapk6, Mapk7, Mapk8, Mapk8ip3, Mapk9, Mapkap1, Mapkapk2, Mapkapk3, Mapkapk5, Mapkbp1, Mapre1, Mapre2,
Mapre3, Marchf2, Marchf3, Marchf7, Marchf8, Marcks, Marcksl1, Marf1, Mark1, Mark3, Mars1, Mars2, Maskbp3, Mast2, Mast3, Mast4, Mastl, Mat2a, Mat2b, Matn3, Matr3, Mavs, Max, Mbd2, Mbd3,
Mbd4, Mbd5, Mbd6, Mbip, Mbnl1, Mbnl2, Mbnl3, Mboat1, Mboat2, Mboat7, Mbp, Mbtd1, Mbtps2, Mc2r, Mc3r, Mc5r, Mcam, Mcc, Mccc1, Mcee, Mcemp1, Mcf2l, Mcm10, Mcm2, Mcm3ap,
Mcm7, Mcm8, Mcoln1, Mcoln2, Mcph1, Mcpt8, Mcrip1, Mcrs1, Mctp1, Mctp2, Mcts1, Mcts2, Mcu, Mcub, Mdc1, Mdfi, Mdfic, Mdga1, Mdh1, Mdh2, Mdk, Mdm2, Mdn1, Mdp1, Me2,
Me3, Mea1, Meak7, Mecom, Mecp2, Mecr, Med1, Med11, Med12, Med13, Med13l, Med14, Med16, Med18, Med19, Med20, Med24, Med25, Med27, Med28, Med29, Med30, Med31, Med4, Med6,
Med7, Med8, Med9, Medag, Mef2a, Mef2c, Mef2d, Megf6, Megf9, Mei4, Meig1, Meiob, Meiosin, Meis1, Meis2, Meis3, Men1, Meox1, Mepce, Mesd, Mest, Met, Metap1, Metap2, Mettl1,
Mettl13, Mettl14, Mettl15, Mettl16, Mettl17, Mettl21a, Mettl22, Mettl23, Mettl25, Mettl26, Mettl27, Mettl28, Mettl6, Mettl9, Mex3b, Mex3c, Mfap1a, Mfap1b, Mfap3l, Mff, Mfge8, Mfn1, Mfn2, Mfsd1, Mfsd11,
Mfsd12, Mfsd8, Mga, Mgam, Mgarp, Mgat1, Mgat2, Mgat4a, Mgat4b, Mgat4c, Mgat4e, Mgat5, Mgl2, Mgme1, Mgst1, Mgst2, Mia2, Mia3, Mib1, Mib2, Mical2, Micall2, Micos10, Micos13, Micu3,
Mid1ip1, Mideas, Midn, Mief1, Mief2, Mien1, Mif4gd, Miga1, Miga2, Miip, Milr1, Mims2, Minar2, Mindy1, Mindy2, Mindy3, Mink1, Mipol1, Mis12, Mis18bp1, Misfa, Mitd1, Mitf, Mki67, Mkks,
Mkln1, Mknk2, Mkrn2, Mks1, Mkx, Mlana, Mlc1, Mlec, Mlf2, Mlh1, Mlh3, Mlip, Mlkl, Mllt1, Mllt3, Mllt6, Mlst8, Mlxipl, Mlycd, Mmab, Mmachc, Mmadhc, Mmd, Mmgt1, Mmgt2,
Mmp17, Mmp19, Mmp23, Mmp27, Mmp3, Mmp8, Mmp9, Mmrn2, Mms19, Mms22l, Mnd1, Mnt, Moap1, Mob1a, Mob3a, Mob3b, Mocos, Mocs1, Mocs2, Mogat1, Mok, Mon1b, Morc4, Morf4l1, Morf4l2,
Morn4, Morn5, Mosmo, Mospd2, Mpc2, Mpdu1, Mpdz, Mphosph10, Mphosph8, Mplkip, Mpnd, Mpo, Mpp2, Mpp3, Mpp7, Mpped2, Mprip, Mpv17, Mpv17l, Mpz, Mpzl1, Mr1, Mrc2, Mre11a, Mreg,
Mrfap1, Mrgbp, Mrgpre, Mrgprh, Mrln, Mrm1, Mrm2, Mrm3, Mrnip, Mroh1, Mroh2a, Mroh6, Mroh7, Mrpl1, Mrpl11, Mrpl12, Mrpl14, Mrpl15, Mrpl17, Mrpl18, Mrpl19, Mrpl2, Mrpl20, Mrpl22, Mrpl23,
Mrpl27, Mrpl28, Mrpl30, Mrpl32, Mrpl33, Mrpl34, Mrpl35, Mrpl36, Mrpl37, Mrpl38, Mrpl39, Mrpl4, Mrpl40, Mrpl41, Mrpl43, Mrpl44, Mrpl45, Mrpl46, Mrpl48, Mrpl49, Mrpl50, Mrpl52, Mrpl55, Mrpl9, Mrps11,
Mrps12, Mrps14, Mrps15, Mrps16, Mrps17, Mrps18a, Mrps18c, Mrps2, Mrps21, Mrps23, Mrps25, Mrps27, Mrps30, Mrps31, Mrps33, Mrps35, Mrps7, Mrrf, Mrs2, Mrtfa, Mrto4, Msantd2, Msantd3, Msc, Msgn1,
Msh3, Msh5, Msl2, Msl3, Msl3l2, Msrb1, Msrb3, Mss51, Mst1, Mstn, Msto1, Msx2, Mt-Cyb, Mt4, Mta2, Mtap, Mtarc2, Mtch1, Mtch2, Mtcl2, Mtco1, Mtdh, Mterf2, Mterf4, Mtf2,
Mtfmt, Mtfr1, Mtfr1l, Mtfr2, Mtg1, Mtg2, Mthfd1, Mthfd2l, Mthfr, Mthfsd, Mthfsl, Mtif2, Mtif3, Mtln, Mtm1, Mtmr1, Mtmr10, Mtmr11, Mtmr12, Mtmr14, Mtmr3, Mtmr4, Mtmr6, Mtmr9, Mtnd1,
Mtnd5, Mtnd6, Mto1, Mtor, Mtr, Mtrex, Mtrf1, Mtss2, Mttp, Mtus1, Mtus2, Mtx1, Mtx2, Mtx3, Muc1, Mul1, Mus81, Musk, Mvb12a, Mvb12b, Mvd, Mvk, Mxd3, Mxd4, Mxi1,
Mxra8, Myadm, Myadml2, Myb, Mybpc1, Mycbp, Mycbp2, Mycbpap, Mycl, Mydgf, Myh1, Myh10, Myh14, Myh9, Myl1, Myl12a, Myl4, Myl6, Myl6b, Mylip, Mylk2, Mylk3, Mymk, Mymx, Mynn,
Myo10, Myo18a, Myo18b, Myo19, Myo1h, Myo5a, Myo5b, Myo6, Myo7a, Myo9b, Myocd, Myof, Myog, Myorg, Mysm1, Myt1l, Myzap, Mzf1, Mzt1, N4bp2, N4bp2l1, Naa10, Naa12, Naa15, Naa20,
Naa35, Naa38, Naa80, Nab1, Nab2, Nabp1, Nabp2, Nacad, Nacc2, Nadk, Nadk2, Nadsyn1, Naf1, Naga, Nagpa, Nampt, Nans, Nap1l1, Nap1l2, Nap1l3, Nap1l4, Napa, Napepld, Narf, Nars2,
Nat10, Nat8f1, Nat8l, Nat9, Natd1, Nav2, Nav3, Naxd, Nbas, Nbea, Nbeal1, Nbn, Nbr1, Ncald, Ncam1, Ncapg2, Ncaph, Ncaph2, Ncbp1, Ncbp3, Ncf1, Ncf2, Nck1, Nck2, Nckap1,
Nckap1l, Nckap5, Nckap5l, Nckipsd, Ncln, Ncmap, Ncoa2, Ncoa7, Ncor2, Ncs1, Ndc1, Ndel1, Ndfip2, Ndor1, Ndrg1, Ndrg3, Ndst4, Ndufa10, Ndufa11, Ndufa12, Ndufa2, Ndufa3, Ndufa8, Ndufa9, Ndufab1,
Ndufaf2, Ndufaf5, Ndufaf6, Ndufaf8, Ndufb10, Ndufb11, Ndufb2, Ndufb4, Ndufb5, Ndufb9, Ndufc1, Ndufc2, Ndufs2, Ndufs5, Ndufs6, Ndufs7, Ndufs8, Ndufv1, Neb, Nebl, Necap2, Nedd4, Nedd4l, Nedd8, Nedd9,
Nefl, Negr1, Neil1, Neil2, Nek1, Nek3, Nek6, Nek7, Nek9, Nelfa, Nelfcd, Nell2, Nemf, Nemp1, Nepn, Nes, Neu1, Neu3, Neurl1a, Neurl2, Neurl3, Neurl4, Neurod2, Neurod6, Nexn,
Nf1, Nf2, Nfam1, Nfat5, Nfatc2, Nfatc2ip, Nfatc3, Nfatc4, Nfe2l1, Nfe2l2, Nfia, Nfic, Nfix, Nfkb1, Nfkb2, Nfkbil1, Nfkbiz, Nfs1, Nfxl1, Nfya, Nfyb, Nfyc, Ngdn, Ngef, Ngrn,
Nherf1, Nhlrc3, Nhp2, Nhsl2, Niban2, Nicn1, Nif3l1, Nifk, Nim1k, Nin, Ninj1, Ninj2, Nipa2, Nipal3, Nipbl, Nipsnap2, Nipsnap3b, Nisch, Nit1, Nit2, Nkapl, Nkd1, Nkiras1, Nkiras2, Nkrf,
Nktr, Nkx2-2, Nkx3-2, Nkx6-1, Nlgn2, Nlgn3, Nlk, Nln, Nlrc5, Nlrp3, Nmbr, Nmd3, Nme1, Nme3, Nme4, Nme6, Nmnat1, Nmnat2, Nmnat3, Nmrk1, Nmt1, Nnmt, Nnt, Noa1, Noc4l,
Nol11, Nol12, Nol4, Nol4l, Nol6, Nol7, Nol9, Nomo1, Nono, Nop14, Nop2, Nop53, Nop58, Nop9, Nopchap1, Nos1ap, Nos2, Nosip, Nostrin, Notch1, Nova1, Noxred1, Npat, Npc1, Npc2,
Npcd, Npdc1, Npepl1, Npff, Npffr2, Nphp1, Nphp4, Nploc4, Npm1, Nppa, Npr1, Nprl3, Npsr1, Npy1r, Nqo1, Nr1d1, Nr1d2, Nr1h2, Nr1h3, Nr2c1, Nr2c2, Nr2f1, Nr3c2, Nr4a2, Nr4a3,
Nrap, Nrbf2, Nrbp1, Nrdc, Nrde2, Nrg2, Nrg4, Nrip1, Nrip3, Nrn1l, Nrp2, Nrros, Nrsn1, Nrxn1, Nrxn2, Nrxn3, Nsa2, Nsd2, Nsd3, Nsfl1c, Nsg1, Nsg2, Nsl1, Nsmaf, Nsmce1,
Nsmce2, Nsmce3, Nsmce4a, Nsrp1, Nsun2, Nsun4, Nsun6, Nt5c, Nt5c2, Nt5c3, Nt5c3b, Nt5m, Ntf5, Ntm, Ntmt1, Ntn5, Ntng1, Ntng2, Nuak1, Nuak2, Nub1, Nubp1, Nubp2, Nubpl, Nucb1,
Nucb2, Nucks1, Nudcd3, Nudt1, Nudt12, Nudt13, Nudt17, Nudt2, Nudt3, Nudt6, Nuf2, Nufip1, Nufip2, Numa1, Numb, Nup107, Nup210, Nup214, Nup35, Nup37, Nup42, Nup43, Nup50, Nup54, Nup85,
Nup88, Nup93, Nupr1, Nupr2, Nus1, Nusap1, Nwd1, Nxf1, Nxn, Nxpe2, Nxpe3, Nxph4, Nxt1, Nynrin, Oacyl, Oaf, Oard1, Oas1b, Oas1f, Oasl1, Oaz1, Oaz2, Obsl1, Ocel1, Ociad1,
Ociad2, Ocm, Odad1, Odad3, Odad4, Odf2, Odf2l, Odr4, Ogdh, Ogdhl, Ogfod2, Ogfrl1, Ogg1, Ogn, Ogt, Oip5, Oit3, Ola1, Olfm2, Olfm3, Olfml2a, Olfr64, Olig1, Olr1, Omp,
Onecut2, Oosp2, Opa1, Opa3, Ophn1, Oplah, Opn1sw, Optc, Optn, Or10ac1, Or10j7, Or12d14-ps1, Or12j3, Or2t47, Or52e15, Or52h1, Or52n20, Or6c5c, Or6k4, Or9s27, Orai1, Orai2, Orai3, Orc1, Orc2,
Orc3, Orc4, Orm1, Orm2, Orm3, Ormdl1, Ormdl2, Ormdl3, Os9, Osbp, Osbpl10, Osbpl2, Osbpl3, Osbpl6, Osbpl7, Osbpl8, Osbpl9, Oscp1, Oser1, Osgepl1, Osgin1, Osgin2, Osmr, Osr1, Ost4,
Ostc, Ostf1, Otub2, Otud1, Otud4, Otud5, Otud6b, Otulinl, Otx1, Oxgr1, Oxnad1, Oxr1, Oxsm, Oxsr1, Oxtr, P2rx3, P2ry10, P2ry14, P3h2, P3h3, P4ha2, P4htm, Pabpc1, Pabpc1l, Pabpn1,
Pacrg, Pacrgl, Pacs2, Pacsin2, Padi1, Padi2, Paf1, Pafah1b2, Pafah2, Paip1, Paip2b, Pak2, Pak4, Pakap, Palb2, Palld, Palmd, Pals1, Pals2, Pam, Pan2, Pank1, Pank2, Pank3, Pank4,
Paox, Papln, Papolg, Papss1, Paqr3, Paqr4, Paqr6, Paqr9, Pard3, Pard6a, Park7, Parp2, Parp3, Parp4, Parp6, Parpbp, Parva, Pask, Pate2, Patj, Patl1, Patz1, Pax2, Pax3, Pax5,
Pax6, Pax8, Pax9, Paxbp1, Paxip1, Paxx, Pbdc1, Pbld1, Pbld2, Pbrm1, Pbx1, Pbx3, Pbx4, Pbxip1, Pcbp3, Pcbp4, Pcca, Pcdh1, Pcdh10, Pcdh18, Pcdh7, Pcdh9, Pcdhac1, Pcdhac2, Pcdhgc3,
Pcf11, Pcgf1, Pcgf2, Pcgf5, Pclaf, Pclo, Pcm1, Pcmt1, Pcmtd1, Pcmtd2, Pcna, Pcnp, Pcnt, Pcnx3, Pcnx4, Pcolce, Pcolce2, Pcp4l1, Pcsk4, Pctp, Pcx, Pcyox1, Pcyox1l, Pcyt1a, Pcyt1b,
Pcyt2, Pdcd10, Pdcd11, Pdcd2, Pdcd2l, Pdcd4, Pdcd6, Pdcd6ip, Pdcd7, Pdcl3, Pde10a, Pde11a, Pde4a, Pde4b, Pde4d, Pde4dip, Pde6d, Pde7b, Pde9a, Pdgfra, Pdgfrb, Pdgfrl, Pdha1, Pdhx, Pdia4,
Pdia6, Pdk1, Pdk2, Pdk4, Pdlim4, Pdlim5, Pdp1, Pdp2, Pdpk1, Pdrg1, Pds5a, Pds5b, Pdss1, Pdxdc1, Pdxk, Pdxp, Pdzd11, Pdzd2, Pdzd7, Peak1, Pear1, Pebp1, Pecam1, Peds1, Pef1,
Peg10, Peg12, Peg3, Peli1, Peli2, Peli3, Pelp1, Pemt, Pepd, Pepf, Per1, Per2, Per3, Pes1, Pet100, Pet117, Pex1, Pex11a, Pex11b, Pex12, Pex16, Pex19, Pex3, Pex5, Pf4,
Pfas, Pfdn1, Pfdn4, Pfdn5, Pfkfb1, Pfkfb2, Pfkfb3, Pfkfb4, Pfkl, Pfn2, Pfn3, Pfn4, Pgam1, Pgam2, Pgap1, Pgap2, Pgap3, Pgap4, Pgbd5, Pgd, Pgghg, Pggt1b, Pgk1, Pgls, Pglyrp1,
Pgm1, Pgm2, Pgm2l1, Pgp, Pgrmc2, Pgs1, Phactr2, Phactr4, Phax, Phb1, Phb2, Phc3, Pheta1, Pheta2, Phf12, Phf13, Phf14, Phf19, Phf20, Phf21a, Phf21b, Phf23, Phf3, Phf5a, Phgdh,
Phip, Phka2, Phkb, Phkg1, Phkg2, Phlpp1, Phpt1, Phrf1, Phtf1, Phtf2, Phyhip, Pi15, Pi16, Pi4k2a, Pi4k2b, Pi4kb, Pias2, Picalm, Pick1, Pid1, Pidd1, Pierce2, Piezo1, Piezo2, Piga,
Pigb, Pigc, Pigk, Pigl, Pigm, Pign, Pigq, Pigs, Pigt, Pigu, Pigv, Pigw, Pigx, Pigyl, Pigz, Pih1d1, Pik3c2g, Pik3c3, Pik3ca, Pik3cd, Pik3cg, Pik3ip1, Pik3r1, Pik3r2, Pik3r4,
Pikfyve, Pimreg, Pin1, Pin4, Pink1, Pinlyp, Pip4p1, Pip4p2, Pipox, Pisd, Pithd1, Pitpnm1, Pitpnm3, Pitrm1, Pitx1, Pitx2, Pitx3, Pja1, Pja2, Pkd1l1, Pkd1l2, Pkd2l2, Pkdcc, Pkhd1, Pkia,
Pkib, Pkig, Pkm, Pkmyt1, Pkn1, Pkn2, Pkn3, Pknox1, Pknox2, Pkp4, Pla1a, Pla2g3, Pla2g6, Pla2g7, Plaa, Plaat3, Plag1, Plagl1, Plagl2, Plau, Plcb1, Plcb2, Plcb3, Plcd1, Plce1,
Plcg1, Plcl1, Plcl2, Plcxd1, Pld1, Pld2, Pld3, Plec, Plekha2, Plekha4, Plekha5, Plekha6, Plekha8, Plekhb2, Plekhd1, Plekhf1, Plekhf2, Plekhg1, Plekhg2, Plekhg3, Plekhg4, Plekhg5, Plekhh1, Plekhh2, Plekhh3,
Plekhm1, Plekhm3, Plekho1, Plgrkt, Plin2, Plin3, Plk2, Plk3, Plod1, Plod3, Plpbp, Plpp5, Plpp7, Plppr2, Plppr5, Pls1, Pls3, Plscr1, Plscr3, Plxna1, Plxna2, Plxnb1, Plxnb2, Plxnc1, Plxnd1,
Pmaip1, Pmf1, Pmm1, Pmm2, Pmp22, Pmpca, Pmpcb, Pms1, Pms2, Pmvk, Pnisr, Pnkd, Pnkp, Pnma8a, Pnn, Pnpla2, Pnpla3, Pnpla7, Pnpla8, Pnpo, Pnrc1, Pnrc2, Poc1a, Poc5, Podn,
Podnl1, Podxl, Podxl2, Pofut1, Poglut2, Pogz, Pola1, Pola2, Polb, Pold1, Pold2, Pold3, Pold4, Poldip2, Poldip3, Pole, Pole3, Pole4, Polg, Polg2, Poli, Polm, Poln, Polq, Polr1b,
Polr1d, Polr1f, Polr1g, Polr2a, Polr2b, Polr2d, Polr2e, Polr2f, Polr2g, Polr2i, Polr2l, Polr2m, Polr3b, Polr3c, Polr3e, Polr3f, Polr3gl, Polr3h, Polr3k, Polrmt, Pom121, Pom121l2, Pomgnt1, Pomp, Pomt1,
Pop4, Pop5, Pop7, Popdc2, Por, Pot1a, Pou2f1, Pou2f2, Pou3f3, Pou3f4, Pou4f1, Pou6f1, Ppa1, Ppa2, Ppan, Ppard, Ppargc1a, Ppdpf, Ppfia1, Ppfia3, Ppfibp1, Pphln1, Ppia, Ppib, Ppih,
Ppil1, Ppil2, Ppil3, Ppil6, Ppip5k1, Ppm1a, Ppm1b, Ppm1d, Ppm1f, Ppm1h, Ppm1k, Ppm1l, Ppme1, Ppox, Ppp1ca, Ppp1cc, Ppp1r11, Ppp1r12a, Ppp1r12b, Ppp1r12c, Ppp1r13l, Ppp1r15b, Ppp1r16a, Ppp1r1b, Ppp1r21,
Ppp1r35, Ppp1r37, Ppp1r3b, Ppp1r3c, Ppp1r3d, Ppp1r3e, Ppp1r3f, Ppp1r7, Ppp1r8, Ppp1r9a, Ppp1r9b, Ppp2ca, Ppp2r1a, Ppp2r1b, Ppp2r2b, Ppp2r2d, Ppp2r3d, Ppp2r5a, Ppp2r5b, Ppp2r5c, Ppp2r5e, Ppp3ca, Ppp3cb, Ppp3r1, Ppp4c,
Ppp4r1, Ppp4r2, Ppp4r3a, Ppp4r3b, Ppp6c, Ppp6r3, Ppt1, Ppt2, Pptc7, Ppwd1, Pradc1, Praf2, Pram1, Pramel12, Prc1, Prcp, Prdm10, Prdm11, Prdm12, Prdm15, Prdm16, Prdm2, Prdm4, Prdm6, Prdm8,
Prdm9, Prdx1, Prdx5, Prdx6, Preb, Prelid3b, Prepl, Prex1, Prex2, Prg4, Prickle2, Prickle3, Prickle4, Prim1, Prim2, Prima1, Primpol, Prkab1, Prkaca, Prkacb, Prkag1, Prkag2, Prkar1a, Prkar1b, Prkar2a,
Prkar2b, Prkca, Prkcb, Prkce, Prkcq, Prkcsh, Prkcz, Prkd2, Prkg2, Prkn, Prkrip1, Prl6a1, Prmt2, Prmt3, Prmt5, Prmt7, Prn, Prnp, Prodh, Prok1, Prokr1, Prorp, Prorsd1, Proser1, Proser2,
Proser3, Prpf19, Prpf3, Prpf31, Prpf38a, Prpf38b, Prpf4, Prpf40a, Prpf6, Prpf8, Prps1, Prpsap1, Prpsap2, Prr11, Prr13, Prr14, Prr14l, Prr19, Prr3, Prr5, Prr9, Prrc1, Prrc2a, Prrc2b, Prrc2c,
Prrg1, Prrg2, Prrg4, Prrt4, Prrx1, Prss16, Prss36, Prss41, Prss52, Prss57, Prune1, Prx, Prxl2a, Psap, Psapl1, Psat1, Psd, Psd3, Psen2, Psenen, Psg18, Psg28, Psip1, Pskh1, Psma1,
Psma2, Psma3, Psma6, Psma7, Psmb2, Psmb3, Psmb4, Psmb5, Psmb6, Psmc3, Psmc3ip, Psmc4, Psmc6, Psmd1, Psmd10, Psmd11, Psmd12, Psmd13, Psmd14, Psmd2, Psmd3, Psmd4, Psmd5, Psmd6, Psmd8,
Psmd9, Psme1, Psme2, Psme3, Psme3ip1, Psme4, Psmf1, Psmg1, Psmg2, Psmg3, Psmg4, Psph, Psrc1, Ptbp1, Ptbp3, Ptcd2, Ptch1, Ptch2, Ptdss1, Pter, Ptger1, Ptger4, Ptges, Ptges2, Ptges3l,
Ptgr2, Ptgs1, Ptgs2, Ptk2, Ptk2b, Ptk7, Ptma, Ptms, Ptn, Ptov1, Ptp4a1, Ptp4a2, Ptpa, Ptpn1, Ptpn11, Ptpn12, Ptpn13, Ptpn18, Ptpn22, Ptpn23, Ptpn3, Ptpn4, Ptpn5, Ptpn6, Ptpn7
